proteasome-mediated ubiquitin-dependent protein catabolic process
Candida albicans SC5314, Gene Ontology annotations

The chemical reactions and pathways resulting in the breakdown of a protein or peptide by hydrolysis of its peptide bonds, initiated by the covalent attachment of ubiquitin, and mediated by the proteasome.

Identifier: GO:0043161
Synonyms: proteasomal pathway; proteasomal ubiquitin-dependent protein breakdown; proteasomal ubiquitin-dependent protein catabolic process; proteasomal ubiquitin-dependent protein catabolism; proteasomal ubiquitin-dependent protein degradation
Parent terms: is a ubiquitin-dependent protein catabolic process; is a proteasomal protein catabolic process
Child terms with annotated genes: anaphase-promoting complex-dependent catabolic process (11); SCF-dependent proteasomal ubiquitin-dependent protein catabolic process (15); ubiquitin-dependent protein catabolic process via the N-end rule pathway (2); cytoplasm protein quality control by the ubiquitin-proteasome system (3); nuclear protein quality control by the ubiquitin-proteasome system (1); ribosome-associated ubiquitin-dependent protein catabolic process (4)
Aspect: biological process
Evidence codes: IBA biological aspect of ancestor; IEA electronic annotation; IMP mutant phenotype; ISS sequence or structural similarity

Genes annotated directly (1):
- RPN4 (stress-regulated transcription factor): acts upstream of or within, IMP PMID:37075064; ISS PMID:15534694

Genes annotated directly: acts upstream of or within, IEA (4):
CAALFM_C101300WA, CAALFM_C207610CA, CAALFM_CR05980WA, UBP6

Genes annotated directly: acts upstream of or within, IEA | involved in, IBA (4):
RPN1 RAD6 RPN12 CAALFM_C604470CA

Genes annotated directly: involved in, IBA (43):
- CAALFM_C104560WA (ubiquitin-protein ligase)
- CAALFM_C107390WA (uncharacterized protein)
- CAALFM_C206120CA (putative polyadenylation protein)
- CAALFM_C300940WA (ubiquitin-protein ligase)
- CAALFM_C302770CA (uncharacterized protein)
- CAALFM_C305850WA (glucose-induced degradation complex subunit)
- CAALFM_C306560WA (glucose-induced degradation complex subunit)
- CAALFM_C404750WA (glucose-induced degradation complex subunit)
- CAALFM_C405250WA (uncharacterized protein)
- CAALFM_C502450WA (glucose-induced degradation complex subunit)
- CAALFM_C703240WA (glucose-induced degradation complex subunit)
- CAALFM_CR00370WA (cullin)
- CAALFM_CR01170WA (putative ubiquitin-protein ligase)
- CDC34 (SCF E2 ubiquitin-protein ligase catalytic subunit)
- CDC48 (AAA family ATPase)
- DOA1 (Doa1p)
- DOA10
- PR26 (proteasome regulatory particle base subunit)
- PRE1 (proteasome core particle subunit beta 4)
- PRE10 (proteasome core particle subunit alpha 7)
- PRE2 (proteasome core particle subunit beta 5)
- PRE3 (proteasome core particle subunit beta 1)
- PRE4
- PRE5 (proteasome core particle subunit alpha 6)
- PRE6 (proteasome core particle subunit alpha 4)
- PRE8 (proteasome core particle subunit alpha 2)
- PRE9 (proteasome core particle subunit alpha 3)
- PUP1 (proteasome core particle subunit beta 2)
- PUP2 (proteasome core particle subunit alpha 5)
- RAD23 (Rad23p)
- RPN10 (proteasome regulatory particle base subunit)
- RPN11
- RPN2 (proteasome regulatory particle base subunit)
- RPN7 (proteasome regulatory particle lid subunit)
- RPN8 (proteasome regulatory particle lid subunit)
- RPT1 (proteasome regulatory particle base subunit)
- RPT2 (proteasome regulatory particle base subunit)
- RPT4 (proteasome regulatory particle base subunit)
- RPT5 (proteasome regulatory particle base subunit)
- RPT6 (proteasome regulatory particle base subunit)
- SCL1 (proteasome core particle subunit alpha 1)
- SHP1 (protein phosphatase regulator)
- UBC15 (Ubc15p)

Further genes annotated to more specific terms (35):
- AMN1 (Amn1p)
- APC1 (anaphase promoting complex subunit 1)
- CAALFM_C104960CA (SCF ubiquitin ligase complex subunit)
- CAALFM_C106200WA (uncharacterized protein)
- CAALFM_C107220WA (uncharacterized protein)
- CAALFM_C109840CA (uncharacterized protein)
- CAALFM_C300380CA (DNA-binding SCF ubiquitin ligase subunit)
- CAALFM_C304870WA (uncharacterized protein)
- CAALFM_C400470CA (uncharacterized protein)
- CAALFM_C401470WA (SCF ubiquitin ligase complex subunit)
- CAALFM_C402960WA (putative ubiquitin-protein ligase)
- CAALFM_C405220CA (anaphase promoting complex subunit 5)
- CAALFM_C405340WA (anaphase promoting complex subunit)
- CAALFM_C500060CA (anaphase promoting complex subunit 4)
- CAALFM_C600170CA (mRNA-binding ubiquitin-specific protease)
- CAALFM_C602300CA (uncharacterized protein)
- CAALFM_C604050WA (uncharacterized protein)
- CAALFM_C703140WA (uncharacterized protein)
- CAALFM_CR01820WA (uncharacterized protein)
- CAALFM_CR03560WA (uncharacterized protein)
- CAALFM_CR09750CA (phosphatidylinositol-3-phosphate-binding ubiquitin-protein ligase)
- CDC20 (ubiquitin-protein transferase activating protein)
- CDC23 (anaphase promoting complex subunit)
- CDC27 (anaphase promoting complex subunit)
- CDC53 (cullin)
- CDH1 (Cdh1p)
- FGR51 (Fgr51p)
- GRR1 (SCF ubiquitin ligase complex subunit)
- RAD7 (UV-damaged DNA-binding protein)
- RTT101 (cullin)
- SKP1 (SCF ubiquitin ligase subunit)
- TIP120 (Tip120p)
- UBC4 (E2 ubiquitin-conjugating protein)
- UBR1 (E3 ubiquitin-protein ligase)
- YUH2 (Yuh2p)
